Relations of Homo sapiens PPP1R11 in MSigDB transcription factor motif sets, through Pathway Commons

PPP1R11 has its expression controlled by E4F1; ELK1; GABPA; GABPB2.